# familial juvenile hyperuricemic nephropathy

Organism: Homo sapiens
Source: Harmonizome dataset DISEASES Text-mining Gene-Disease Association Evidence Scores
Set type: disease
Association: gene-disease associations from automated text-mining of biomedical literature
Measurement: association by text-mining

A kidney disease that is characterized by hyperuricemia with renal uric acid under-excretion, gout and chronic kidney disease. (Human Disease Ontology, DOID_0060062)

Genes (22):
UMOD, NPHP1, HNF1B, NPHP4, CRYM, KIF3A, OFD1, SLC22A12, ANKH, APPL1, LGALS9, SLC2A9, IRAK1, KCNJ1, APRT, GOLPH3, HPRT1, LCAT, G6PC1, HRAS, PAX2, GSK3B
